protein heterotrimerization
Arabidopsis thaliana, Gene Ontology annotations

The formation of a protein heterotrimer, a macromolecular structure consisting of three noncovalently associated subunits, of which not all are identical.

Identifier: GO:0070208
Synonyms: protein heterotrimer assembly; protein heterotrimer biosynthesis; protein heterotrimer biosynthetic process; protein heterotrimer formation
Parent terms: is a protein heterooligomerization; is a protein trimerization
Aspect: biological process
Evidence codes: IMP mutant phenotype

Genes annotated directly (3):
- ALB3 (63 kDa inner membrane family protein): involved in, IMP PMID:20018841
- CPSRP54 (chloroplast signal recognition particle 54 kDa subunit): involved in, IMP PMID:20018841
- CAO (chloroplast signal recognition particle component (CAO)): involved in, IMP PMID:20018841
